Organism: Homo sapiens
Source: miEAA, NPInter mature

microRNAs (3):
- hsa-miR-149-3p
- hsa-miR-1827
- hsa-miR-877-3p

microRNA set: KCNIP3
